# Intermediate reticular nucleus

Organism: Mus musculus (genes given as human orthologs)
Source: Harmonizome dataset Allen Brain Atlas Adult Mouse Brain Tissue Gene Expression Profiles
Set type: tissue
Association: gene-tissue associations by differential expression of gene across tissues
Measurement: gene expression by in situ hybridization

A nucleus of brain that is part of a intermediate reticular formation. (Uber Anatomy Ontology, UBERON_0009777)

High expression (239):
EPS8L1, TACR2, MRGPRF, APH1A, ASB14, TYW2, LYSMD1, TUFM, NOD1, RBIS, ING1, XKR9, SIT1, SLURP1, MSH2, GNE, SMARCA2, ATIC, PIGZ, AR, DCUN1D4, GALNT12, GPATCH11, ADAM9, SZT2,
DIPK1A, SLC4A8, DTD1, VDAC3, PCSK7, BLMH, ITPR3, SMU1, IHH, GFUS, ANGPTL2, HIKESHI, KARS1, C8orf74, BBC3, KLHDC7A, URB2, TUBE1, PARP16, ANXA2, RAB32, SLC6A16, SH2D4A, ASPG, GHSR,
NARS1, SCARB1, DYNLT2B, TTI2, EIF5, DCAF15, FARSB, PAM16, CCDC68, SYMPK, E2F6, EIF4B, LEPROTL1, FKBP2, UBE2R2, TIGD4, GHRH, CAVIN1, SLC11A2, RGSL1, UNC93A, LSM4, MAP2K7, NKRF, DOP1B,
RBMS1, ZNF519, GJA3, TAS2R60, HAL, NUP54, GTF3A, MUS81, CCDC102A, CDKL4, ZNHIT1, ATG14, SLC39A4, CD151, TIMM23, NAA10, TCIRG1, LIPE, AANAT, CLN8, RNF168, RNF208, ACAD11, PAX8, NDUFB10,
STPG3, S1PR3, STAB2, MRE11, MRPL51, KCNS3, COQ3, KCNK18, ZBTB1, CPLANE2, MMRN2, SRPRB, MYO1A, GLB1L3, SLC9D1, SMIM20, OCIAD1, METTL24, RTN2, SLBP, TRIM72, CYP7A1, SYNCRIP, FUT1, TAGLN2,
RARRES1, THOC7, HMGCLL1, PIK3CG, WNT2B, FGFR4, QTRT2, MRPL39, TRMT1L, WNT4, LSM1, GRB7, TMPRSS5, CD46, PIGX, ACBD3, GPR143, MRPL10, GPR63, PLD2, FOXD2, HMGXB3, SLCO2B1, RHOV, ERVFRD-1,
NKIRAS1, TYMS, CDKN2D, CDK2AP1, P2RX3, MRPL43, MSGN1, ANGPTL6, SYCP3, SIAH3, CBY2, GMPR, GLRB, NFE2L2, EXOSC1, NINJ1, EIF3D, FAM169A, SLC25A25, SYNRG, TUBB4A, PBRM1, MPP1, MRPL19, MICU3,
KCNJ14, BCL6B, ZNF511, CMPK2, KCNJ1, PIGQ, HPD, COPA, JAKMIP2, TLR5, PNKD, COL14A1, IARS2, KDM5D, TMEM62, KLHL12, CASP14, MPPE1, REPS1, ASTE1, F11, PTGES3, PLCB3, ARAP3, ZNF326,
HAO1, NOD2, TRAF2, UBE2N, PRKAR2A, PKD1L3, LMAN2, UFC1, AEN, NME2, HARS1, RND1, KLF1, ATP5IF1, MAP1LC3B, FAM199X, PTCD2, PFKFB3, APLP1, MARF1, SLC9A7, SNX19, LYNX1, CPLX1, APOBR,
WDR81, STAT2, PPP2R2B, ITGAX, TC2N, ST3GAL3, GLRA4, ARL6IP6, TAF1B, MRPL20, SAP30L, HJURP, TRMT10A, SGCB

Low expression (239):
PTK2, CPXM2, SYTL4, HACL2, TCEANC, XRCC4, KIF16B, POLR2D, ZNF551, SCARF1, NOX4, MMRN1, RBPMS, SEPTIN12, NIPAL2, NADSYN1, SLC6A19, UGT2B17, UGT2A2, APOLD1, CD300E, FSHR, FAM180A, PRSS33, CFI,
PDX1, LPO, NUPR1, GKN1, CCNG1, TMEM119, TXNDC2, ANG, OR52I2, SLC35F4, FRMPD2, ZDHHC23, FAM107A, TPD52, NRROS, ARHGEF26, PRRC1, CES4A, OXCT1, APH1B, KRT15, TOP2B, APOH, RNASE13, IFI44L,
LSR, TBC1D32, TRAM1, ILK, MEGF6, GCA, RSBN1, FOXH1, MYNN, SAPCD2, SPAM1, SPATA4, PTPN6, RAD9B, IFT38, IGFBP1, LARGE2, ZNF565, EIF4EBP1, PCDHGC3, SLC26A11, SAP30BP, RTL6, GPR33, RDH5,
CCL25, OR56A3, RIPOR2, C1QC, PDE5A, ANO1, PCDHGA6, SYNE2, METTL8, CXCL12, UBE2T, OXGR1, ATF7IP2, WLS, HECA, SLC25A18, TDRD5, ALDH6A1, NNMT, CYBB, SLC11A1, SNX15, HPDL, SLC46A3, SULF2,
EPB41L2, SNX24, MIS12, GPR3, ESYT2, DCTPP1, ITM2B, FBXO48, CASQ2, ZFPM2, LRRC3B, LACC1, CCBE1, TRPV4, PIP5K1A, PLPPR1, DPY19L3, PLCXD3, COL1A1, MPPED2, VCAM1, COCH, C1QA, ELMO2, KCNU1,
PSD2, ZBTB11, TAFA3, UGT2B7, CYYR1, SLC6A20, OR4B1, S100A8, MSR1, OR9A2, CATSPERD, GRK3, SUCLG2, C1orf54, SCP2D1, PM20D2, OIT3, CILK1, SLC39A1, OSBPL3, EGFR, TNFAIP2, MACROH2A1, LIMA1, MAP7D3,
MMP8, WIPF1, TRAFD1, CABP5, PRDM9, VMAC, CLDN19, USP2, RLN1, C10orf53, C7orf25, DYNLRB2, CHRDL1, F3, PLA2G2F, DNAH5, AGMO, EEF1G, KRI1, RHOBTB2, PPRC1, SDCCAG8, C5orf46, SNAI1, CFB,
NR2F1, MAF1, MALSU1, MYO1B, DCAF12L2, SUCO, SLC25A35, CYP7B1, RIPK2, RGR, C7, TTYH1, ACOX1, ALG3, CDH19, H2BC7, KDM3A, RAI14, PRR3, TDP1, RNASE12, KLF5, TEX13A, PNLIPRP2, ABHD16B,
MAST3, SECTM1, UTP4, SAXO5, ARG2, GPR26, ADGRD1, MCFD2, PDCD1LG2, MS4A2, LPL, LYG1, TGS1, KRT24, HEPHL1, UCMA, CCN5, ACAD10, MOV10, LECT2, SDK2, BHLHE40, EEF2KMT, GUCY2C, P3H3,
CXorf66, GPR146, ADAM29, FERMT1, EPOR, MAP3K21, SYBU, CSF2RA, NAA35, LLGL2, IFITM3, FBLIM1, RSPH14, TSNAX
